Organism: Drosophila melanogaster
Source: FlyBase phenotype annotations (phenotypic class, or the anatomical structure affected)

Genes whose perturbation gives this phenotype (3):
- app (approximated): app<2>
- Pcl (Polycomblike): Pcl<3> PMID:6813190; Pcl<1> PMID:6813190
- wg (wingless): wg<l-16> PMID:9338778; wg<P> PMID:9338778

Further genes annotated to more specific terms (2):
sca, tsh

Phenotype: metathoracic coxa
The coxa of the metathoracic leg.
Identifier: FBbt:00004708
Synonyms: T3 coxa
Parent terms: is a coxa; part of metathoracic leg
Child terms with annotated genes: metathoracic coxal trichoid sensillum (2)
